microRNA set: Eif1ad
Species: Mus musculus
Database: miEAA, NPInter mature

microRNAs (2):
mmu-miR-127-3p, mmu-miR-10b-3p
